# SEC61

Organism: Saccharomyces cerevisiae
Source: YeastEnrichr library PPI Hubs BioGRID 2018
Set type: interaction partners of the named gene

Genes (55):
OST1, DHH1, ERV25, FRT2, PUF3, RPN11, PEX30, UBC, STT3, YET1, RPT1, FRT1, SUC2, KAR2, LST8, PMT1, SND3, PFF1, HSP104, SSM4, MF(ALPHA)1, HEK2, MMS22, OST6, SSS1,
USE1, YET3, SWP1, MNN2, PEX29, ERG25, ERV29, SEC62, APOB, SRP102, ANP1, HRD3, KTR3, OST5, SEC63, OST4, EMP24, PSG1, SBH2, TOR1, OST2, SHE2, ROT1, ELO3, SBH1,
WBP1, OST3, IFA38, SEC66, BFR1
